Organism: Homo sapiens
Source: miEAA, NPInter mature

microRNAs (5):
hsa-miR-185-3p, hsa-miR-296-3p, hsa-miR-361-3p, hsa-miR-4306, hsa-miR-4644

microRNA set: PIAS3
